# Arthropathy

Organism: Homo sapiens
Source: Human Phenotype Ontology gene annotations

Genes with this phenotype in their diseases (22):
- ALPL (alkaline phosphatase, biomineralization associated): adult hypophosphatasia (OMIM:146300)
- ANKH (ANKH inorganic pyrophosphate transport regulator): chondrocalcinosis 2 (OMIM:118600, 11/11)
- BMP2 (bone morphogenetic protein 2): hemochromatosis type 1 (OMIM:235200)
- BMP6 (bone morphogenetic protein 6): Symptomatic form of HFE-related hemochromatosis (ORPHA:465508, frequent)
- CCN6 (cellular communication network factor 6): progressive pseudorheumatoid arthropathy of childhood (OMIM:208230)
- CHST3 (carbohydrate sulfotransferase 3): spondyloepiphyseal dysplasia with congenital joint dislocations (OMIM:143095)
- COL11A1 (collagen type XI alpha 1 chain): Stickler syndrome type 2 (OMIM:604841)
- COL2A1 (collagen type II alpha 1 chain): Kniest dysplasia (ORPHA:485, frequent); Stickler syndrome type 1 (OMIM:108300, 3/3)
- DNASE2 (deoxyribonuclease 2, lysosomal): autoinflammatory-pancytopenia syndrome due to DNASE2 deficiency (OMIM:619858, 1/3)
- F8 (coagulation factor VIII): Moderate hemophilia A (ORPHA:169805, occasional)
- HAMP (hepcidin antimicrobial peptide): HJV or HAMP-related hemochromatosis (ORPHA:79230, frequent)
- HFE (homeostatic iron regulator): Symptomatic form of HFE-related hemochromatosis (ORPHA:465508, frequent); hemochromatosis type 1 (OMIM:235200)
- HGD (homogentisate 1,2-dioxygenase): alkaptonuria (OMIM:203500)
- HJV (hemojuvelin BMP co-receptor): HJV or HAMP-related hemochromatosis (ORPHA:79230, frequent)
- HPGD (15-hydroxyprostaglandin dehydrogenase): hypertrophic osteoarthropathy, primary, autosomal recessive, 1 (OMIM:259100)
- IL6ST (interleukin 6 cytokine family signal transducer): hyper-IgE recurrent infection syndrome 4, autosomal recessive (OMIM:618523, 1/1)
- MMP14 (matrix metallopeptidase 14): Multicentric osteolysis-nodulosis-arthropathy spectrum (ORPHA:371428, very frequent); Winchester syndrome (OMIM:277950)
- MMP2 (matrix metallopeptidase 2): Multicentric osteolysis-nodulosis-arthropathy spectrum (ORPHA:371428, very frequent)
- NGF (nerve growth factor): hereditary sensory and autonomic neuropathy type 5 (OMIM:608654, 1/3)
- PRG4 (proteoglycan 4): camptodactyly-arthropathy-coxa vara-pericarditis syndrome (OMIM:208250)
- SAMHD1 (SAM and HD domain containing deoxynucleoside triphosphate triphosphohydrolase 1): Aicardi-Goutieres syndrome 5 (OMIM:612952)
- TRPV4 (transient receptor potential cation channel subfamily V member 4): Digital Arthropathy-Brachydactyly, Familial (OMIM:606835, 7/7)

Further genes annotated to more specific terms (56):
ATL1, ATL3, BANK1, BLK, C4A, C4B, CD244, CIITA, CR2, CTLA4, DMP1, DNASE1, DOCK11, ELP1, ENPP1, ETS1, FCGR2B, FCGR3B, HLA-B, HLA-DPA1, HLA-DPB1, HLA-DRB1, IGHG1, IL10, IL36RN,
IRAK1, IRF5, ITGAM, JAZF1, KIAA0319L, MECP2, MEFV, NFKBIL1, NLRP1, NLRP3, NOD2, NTRK1, P4HA2, PDCD1, PIK3CD, PRTN3, PTPN22, PXK, SLC22A4, SPP1, SPTLC1, SPTLC2, STAT3, STAT4, TLR7,
TNFAIP3, TNFRSF1A, TNFSF4, TNIP1, TREX1, UBE2L3

Identifier: HP:0003040
Synonyms: Disease of the joints
Parent terms: is a Abnormal joint morphology
Child terms with annotated genes: Neuropathic arthropathy (6); Polyarticular arthropathy (52)
